# 15955831-SuppTable5

Organism: Homo sapiens
Source: Harmonizome dataset GeneSigDB Published Gene Signatures
Set type: PubMedID
Association: gene-PubMedID associations by PubMedID of publication reporting gene signature
Measurement: association by data aggregation

Genes (84):
ABCC3 ACSBG1 ADORA2B APOE BHLHE41 BTBD19 C3 CAV1 CAV2 CCR5 CD86 CISD3 CKB CLDN5 CSF2RA CTIF CTTN DAB2 DCLRE1A DLK1 EFNB2 EPS8 FCGR2C GABRE GALNT10
GDF15 GP1BB GPR88 H2BC4 H2BC7 H3C4 HEPH HGD HSD17B14 HTRA1 IGF1 IL6ST IRS1 ITGA2 ITGB5 ITSN1 KCNMA1 KIFC3 LRP12 LRRC32 LRRC8B MAST4 MFAP3L MINDY1 MSR1
MYOM1 NAT8 NT5M PARD3 PBX1 PDGFA PDGFB PLA2G4C PLEKHO2 POLD4 PRKCA PTGIR PTGS1 SAMD4A SERPINE1 SH3TC2 SIN3B SLC10A3 SLC16A3 SLC22A17 SLC47A1 SLC6A4 SLC7A11 SMOX SSX2IP
SULT1C2 THBD THBS1 TIMP3 TMEM158 TMEM63A TNFAIP1 VEGFC WWC2

Study: PMID:15955831
Link: http://genesigdb.org/genesigdb/signaturedetail.jsp?signatureId=15955831-SuppTable5
